Organism: Mus musculus
Source: Alliance of Genome Resources disease annotations
Evidence codes: IEA electronic annotation; TAS traceable author statement

Associated genes (1):
- Slc16a2 (solute carrier family 16 (monocarboxylic acid transporters), member 2): implicated, TAS (Slc16a2<tm1Dgen>) PMID:17318265 | implicated via orthology, IEA based on SLC16A2 (Hsa), slc16a2 (Dre)

Disease: Allan-Herndon-Dudley syndrome
A syndrome that has material basis in mutation in the MCT8 gene on chromosome Xq13.
Identifier: DOID:0050631
Synonyms: AHDS; Allan-Herndon syndrome; MCT8 (SLC16A2)-specific thyroid hormone cell transporter deficiency; mental retardation and muscular atrophy; Monocarboxylate Transporter 8 (Mct8) Deficiency; Monocarboxylate transporter-8 deficiency
Parent terms: is a X-linked recessive disease; is a syndrome; is a muscular atrophy; is a Muscle Hypotonia; is a X-Linked Intellectual Developmental Disorders
